CDK15 (Homo sapiens): relations recorded in MSigDB transcription factor motif sets

CDK15 has its expression controlled by ESRRA; GTF2A1; GTF2A2; KAT2B; LEF1; NHLH1; NR1H4; SMAD4; VDR.